GO term: glycine hydroxymethyltransferase activity
Species: Arabidopsis thaliana
Database: Gene Ontology annotations
Description: Catalysis of the reaction: (6R)-5,10-methylene-5,6,7,8-tetrahydrofolate + glycine + H2O = (6S)-5,6,7,8-tetrahydrofolate + L-serine.
Identifier: GO:0004372
Parent terms: is a hydroxymethyl-, formyl- and related transferase activity
Aspect: molecular function
Evidence codes: EXP inferred from experiment; IBA biological aspect of ancestor; IDA direct assay; IEA electronic annotation; TAS traceable author statement

Genes annotated directly (7):
- SHM4 (serine hydroxymethyltransferase 4): enables, EXP PMID:31873125; IEA; IBA
- SHM2 (serine hydroxymethyltransferase 2): enables, IDA PMID:21976482; EXP PMID:31873125; IEA; IBA
- SHM3 (serine hydroxymethyltransferase 3): enables, IDA PMID:20518745; IEA; IBA
- SHM7 (serine hydroxymethyltransferase 7): enables, IEA; IBA
- EDA36 (Pyridoxal phosphate (PLP)-dependent transferases superfamily protein): enables, IEA; IBA
- SHM6 (serine hydroxymethyltransferase 6): enables, IEA; IBA
- SHM1 (serine transhydroxymethyltransferase 1): enables, IDA PMID:21976482; TAS PMID:9232907; IEA; IBA
